Organism: Mus musculus
Source: Mouse Genome Informatics, Mammalian Phenotype annotations of single-gene genotypes
Further genes annotated only to more specific terms: 352

Genes whose perturbation gives this phenotype (411):
- 1700021F13Rik: 1700021F13Rik<em1Smoc>/1700021F13Rik<em1Smoc> PMID:36318802
- Abca3: Abca3<tm1Dgen>/Abca3<tm1Dgen> PMID:17540762
- Abhd16a (abhydrolase domain containing 16A): Abhd16a<tm1a(EUCOMM)Wtsi>/Abhd16a<tm1a(EUCOMM)Wtsi> PMID:25580854
- Acadl: Acadl<tm1Uab>/Acadl<tm1Uab> PMID:9861014; Acadl<tm1Uab>/Acadl<+> PMID:9861014
- Ache: Ache<tm1Loc>/Ache<tm1Loc> PMID:10869390
- Adamts17: Adamts17<tm1.2Taks>/Adamts17<tm1.2Taks> PMID:31201465
- Adcy7 (adenylate cyclase 7): Adcy7<tm1Btab>/Adcy7<tm1Btab> PMID:17135423
- Add1: Add1<tm1Llp>/Add1<tm1Llp> PMID:18723693
- Adgrg6: Adgrg6<tm1Lex>/Adgrg6<tm1Lex> PMID:21613327
- Adnp: Adnp<em1Ant>/Adnp<+>
- Adrb1: Adrb1<tm1Bkk>/Adrb1<tm1Bkk> PMID:8693001
- Adtrp: Adtrp<tm1.1Clu>/Adtrp<tm1.1Clu> PMID:30571485
- Aebp1: Aebp1<tm1Hsro>/Aebp1<tm1Hsro> PMID:17299101
- Amotl1 (angiomotin-like 1): Amotl1<em1Rstot>/Amotl1<em1Rstot> PMID:30375152
- Angptl4: Angptl4<tm1Vlcg>/Angptl4<tm1Vlcg> PMID:21832056
- Ank1: Ank1<pale>/Ank1<pale>; Ank1<MRI23420>/Ank1<MRI23420> PMID:22723917
- Ank3: Ank3<tm2.2Bnt>/Ank3<tm2.2Bnt> PMID:23530049
- Ankle1: Ankle1<tm1(KOMP)Wtsi>/Ankle1<tm1(KOMP)Wtsi> PMID:27010503; Ankle1<tm1.2(KOMP)Wtsi>/Ankle1<tm1.2(KOMP)Wtsi> PMID:27010503
- Aox4: Aox4<tm1Enga>/Aox4<tm1Enga> PMID:18981221
- Apex1: Apex1<tm1Ecf>/Apex1<+> PMID:11454706
- Aplnr: Aplnr<tm1.1Tq>/Aplnr<tm1.1Tq> PMID:19767528
- Apob (apolipoprotein B): Apob<tm1.1Zc>/Apob<tm1.1Zc> PMID:10893242; Apob<tm1Zc>/Apob<tm1Zc> PMID:11839763
- Apoca: Apoca/Apoca<+> PMID:7035547
- Apoh: Apoh<tm1Krl>/Apoh<tm1Krl> PMID:11145969
- Aqp1: Aqp1<tm1Ask>/Aqp1<tm1Ask> PMID:10400615
- Aqp5: Aqp5<tm1Ask>/Aqp5<tm1Ask> PMID:10400615; Aqp5<tm1Amn>/Aqp5<tm1Amn> PMID:11290736
- Arhgef12: Arhgef12<tm1Sgkd>/Arhgef12<tm1Sgkd> PMID:23467409
- Arl3: Arl3<Gt(OST263303)Lex>/Arl3<Gt(OST263303)Lex> PMID:16565502
- Arnt: Arnt<tm1Bra>/Arnt<tm1Bra> PMID:14764592
- Asxl2: Asxl2<Gt(AQ0356)Wtsi>/Asxl2<Gt(AQ0356)Wtsi> PMID:19270745
- Atp13a3: Atp13a3<em2H>/Atp13a3<em2H> PMID:38626311
- Atp2a2: Atp2a2<tm1Fwuy>/Atp2a2<tm1Fwuy> PMID:11679415
- Atp7a: Atp7a<Mo>/Atp7a<+>; Atp7a<Mo-2Btlr>/Y PMID:22869751
- Atr: Atr<tm1Ofc>/Atr<tm1Ofc> PMID:19620979
- Atrx: Atrx<tm1Enl>/Atrx<tm1Enl> PMID:20865721
- Atxn2: Atxn2<tm1.1Aub>/Atxn2<tm1.1Aub> PMID:18250099
- Avil: Avil<tm1(ALPP)Fawa>/Avil<tm1(ALPP)Fawa> PMID:18160648
- Axin2: Axin2<M1J>/Axin2<+>
- Bcl2l1: Bcl2l1<Plt16>/Bcl2l1<Plt16> PMID:17382885
- Bcl6: Bcl6<tm2Rdf>/Bcl6<tm2Rdf> PMID:23455674
- Bicc1: Bicc1<tm1Bdc>/Bicc1<tm1Bdc> PMID:19666828
- Bloc1s2: Bloc1s2<tm1Wli>/Bloc1s2<tm1Wli> PMID:27719760
- Bmp4: Bmp4<tm3Blh>/Bmp4<+> PMID:12717732
- Bmpr2: Bmpr2<tm1Kmi>/Bmpr2<+> PMID:16027259
- bpck: bpck/bpck PMID:19211713
- Brca1: Brca1<tm2Arge>/Brca1<tm2Arge> PMID:11358863
- Brca2: Brca2<tm1Cam>/Brca2<tm1Cam> PMID:9537225; Brca2<tm2.1Sks>/Brca2<tm2.1Sks> PMID:35365640; Brca2<tm2.1Sks>/Brca2<tm1Brd> PMID:35365640
- C1qtnf6 (C1q and tumor necrosis factor related protein 6): C1qtnf6<tm1Yiw>/C1qtnf6<tm1Yiw> PMID:26404464
- Calm1: Calm1<em1Allg>/Calm1<+> PMID:37589122
- Casp3: Casp3<tm1Flv>/Casp3<tm1Flv> PMID:8934524; Casp3<hith2>/Casp3<hith2> PMID:21515572
- Casp9: Casp9<tm1Mak>/Casp9<tm1Mak> PMID:9708736
- Cavin1: Cavin1<tm1Pfp>/Cavin1<tm1Pfp> PMID:22643325
- Cbfb: Cbfb<tm3Ppl>/Cbfb<+> PMID:20478528
- Cbl: Cbl<tm1Ddlb>/Cbl<tm2Wlan> PMID:16211006
- Ccdc47: Ccdc47<tm1Hta>/Ccdc47<tm1Hta> PMID:17204322
- Ccdc6: Ccdc6<tm1Afus>/Ccdc6<tm1Afus> PMID:25970781
- Ccnd1: Ccnd1<tm1Dsn>/Ccnd1<tm1Dsn> PMID:7557388
- Cdk2: Cdk2<tm1.1Jro>/Cdk2<tm1.1Jro> PMID:22331465
- Cebpb: Cebpb<tm1Pfj>/Cebpb<tm1Pfj> PMID:19440205; Cebpb<tm1.1Acle>/Cebpb<tm1.1Acle> PMID:19440205
- Celsr1: Celsr1<tm1.1Fati>/Celsr1<tm1.1Fati> PMID:19357712; Celsr1<ctb-2J>/Celsr1<ctb-2J>; Celsr1<ctb>/Celsr1<ctb>
- Cemip: Cemip<tm1.1Okda>/Cemip<tm1.1Okda> PMID:28284715
- Cep290: Cep290<Gt(CC0582)Wtsi>/Cep290<Gt(CC0582)Wtsi> PMID:24946806
- Cetn2: Cetn2<tm1.1Wbae>/Y PMID:30647131
- Cfap43: Cfap43<em1Sono>/Cfap43<em1Sono> PMID:31004071
- Cfap53: Cfap53<em1Cya>/Cfap53<em1Cya> PMID:34124066
- Chd2: Chd2<em1Wei>/Chd2<em1Wei> PMID:31704914
- Chga: Chga<tm1Skmt>/Chga<tm1Skmt> PMID:16007257
- Chm: Chm<tm1Jvdh>/Chm<+> PMID:15242790
- Chtf18: Chtf18<tm1.1KhK>/Chtf18<tm1.1KhK> PMID:23133398
- Ciao3: Ciao3<tm1.2Fsl>/Ciao3<+> PMID:21367862
- Cited2: Cited2<tm1Ycy>/Cited2<+> PMID:12149478
- Clptm1l: Clptm1l<tm1d(EUCOMM)Wtsi>/Clptm1l<tm1d(EUCOMM)Wtsi> PMID:30042348
- Cntn1: Cntn1<usl>/Cntn1<usl>
- Col2a1: Col2a1<Dmm>/Col2a1<Dmm> PMID:7276808; Col2a1<tm1.1Ksec>/Col2a1<tm1.1Ksec> PMID:20730911
- Col4a1 (collagen, type IV, alpha 1): Col4a1<tm1.1Ics>/Col4a1<tm1.1Ics> PMID:26260163
- Col4a2: Col4a2<ENU415>/Col4a2<ENU415> PMID:17179069
- Cpb2: Cpb2<tm1Nok>/Cpb2<tm1Nok> PMID:15383602
- Cplane1: Cplane1<b2b012Clo>/Cplane1<b2b012Clo> PMID:25877302
- Crbn: Crbn<tm1.1Ble>/Crbn<tm1.1Ble> PMID:30064974
- Crebbp: Crebbp<tm1Sis>/Crebbp<+> PMID:10906457
- Csf2: Csf2<tm1Ard>/Csf2<tm1Ard> PMID:9915988
- Ctnnb1: Ctnnb1<tm1(Nfkbia)Rsu>/Ctnnb1<+> PMID:11585809
- Ctsd: Ctsd<m1J>/Ctsd<m1J>
- Cux2: Cux2<Gt(OST440231)Lex>/Cux2<Gt(OST440231)Lex> PMID:18223201
- Cxcl14: Cxcl14<tm1Tha>/Cxcl14<tm1Tha> PMID:17724031
- Cybb: Cybb<tm1Din>/? PMID:32655758
- Cycs (cytochrome c, somatic): Cycs<tm1Mak>/Cycs<tm1Mak> PMID:15907471
- Cyp26a1: Cyp26a1<tm1.1Hmd>/Cyp26a1<tm1.1Hmd> PMID:11157777
- Dab1: Dab1<scm-2J>/Dab1<scm-2J>
- Dag1: Dag1<tm3Kcam>/Dag1<tm3Kcam> PMID:19846701; Dag1<tm1.1Sabl>/Dag1<tm1.1Sabl> PMID:38616731
- Dbf: Dbf/Dbf<+> PMID:9062079
- Dbnl: Dbnl<Gt(betageo)11Byg>/Dbnl<Gt(betageo)11Byg> PMID:16055701
- Ddc: Ddc<tm1.1Nwlh>/Ddc<tm1.1Nwlh> PMID:23275025
- dft: dft/dft
- Dhcr24: Dhcr24<tm1Lex>/Dhcr24<tm1Lex> PMID:14684813
- Dhx58: Dhx58<tm1Aki>/Dhx58<tm1Aki> PMID:20080593
- Dido1: Dido1<tm1Cmar>/Dido1<tm2Cmar> PMID:21660050
- Dio3: Dio3<tm1Stg>/Dio3<tm1Stg> PMID:16410833
- Dll4: Dll4<tm1Jrt>/Dll4<+> PMID:15466159
- Dlx5: Dlx5<tm1Jlr>/Dlx5<tm1Jlr> PMID:10433912
- Dnaaf11: Dnaaf11<tm1.2Hmd>/Dnaaf11<tm1.2Hmd> PMID:27353389
- Dnaaf4: Dnaaf4<b2b811.1Clo>/Dnaaf4<b2b811.1Clo> PMID:23872636; Dnaaf4<tm1.2Jjlo>/Dnaaf4<tm1.2Jjlo> PMID:23872636
- Dnaaf5: Dnaaf5<em1Slb>/Dnaaf5<em2Slb> PMID:37104040
- Dnmt1: Dnmt1<MommeD2>/Dnmt1<+> PMID:15890782
- Dnmt3a: Dnmt3a<em1Hsas>/Dnmt3a<em1Hsas> PMID:37527244; Dnmt3a<em1Hsas>/Dnmt3a<+> PMID:37527244
- Drc2: Ccdc65<em11Gpt>/Ccdc65<em11Gpt> PMID:35844805
- Dscam: Dscam<del17>/Dscam<del17> PMID:20715164
- E2f3: E2f3<tm1.2Gle>/E2f3<tm1.2Gle> PMID:11511364
- Ebp (EBP cholestenol delta-isomerase): Ebp<Td>/Ebp<+>
- Eef1e1: Eef1e1<Gt(OST377244)Lex>/Eef1e1<+> PMID:15680327
- Efnb3: Efnb3<lltw>/Efnb3<lltw>
- Egfr: Egfr<tm2(EGFR)Wag>/Egfr<tm2(EGFR)Wag> PMID:12925580
- Eif2ak3: Eif2ak3<tm1Drc>/Eif2ak3<tm1Drc> PMID:11997520
- Eif3f: Eif3f<tm1(KOMP)Vlcg>/Eif3f<+> PMID:31026345
- Ensa: Ensa<tm1a(EUCOMM)Hmgu>/Ensa<tm1a(EUCOMM)Hmgu> PMID:30626720
- Epas1: Epas1<tm1Pec>/Epas1<tm1Pec> PMID:12750401
- Ets1: Ets1<tm1.1Dds>/Ets1<tm1.1Dds> PMID:17339335
- Fancd2 (Fanconi anemia, complementation group D2): Fancd2<em1Tzh>/Fancd2<em1Tzh> PMID:31078270
- Fasn: Fasn<tm1Schi>/Fasn<+> PMID:12738878
- Fbl: Fbl<Gt(pGT1-3)1Jca>/Fbl<+> PMID:14612397
- Fbxo38: Fbxo38<em1Crmk>/Fbxo38<em1Crmk> PMID:35769260
- Fech: Fech<m1Pas>/Fech<tm1.1(FECH*)Emi> PMID:28093505
- Fgf8: Fgf8<tm1.1Mrt>/Fgf8<tm1.2Mrt> PMID:9462741
- Fgfr1: Fgfr1<tm1Jrt>/Fgfr1<tm2Jrt> PMID:9694798; Fgfr1<tm5Jrt>/Fgfr1<tm5Jrt> PMID:9694798
- Fign: Fign<tm1Frk>/Fign<tm1Frk> PMID:11017077
- Fkbp4: Fkbp4<tm1Dvds>/Fkbp4<tm1Dvds> PMID:15831525
- Fn1: Fn1<tm4Hyn>/Fn1<tm4Hyn> PMID:17706958
- Fnld: Fnld/Fnld<+> PMID:10036977
- Fras1: Fras1<bl>/Fras1<bl> PMID:12766769
- Frem1: Frem1<heb>/Frem1<heb>
- Frem2: Frem2<my-Ucl>/Frem2<my-Ucl> PMID:15838507
- Frl: Frl<a>/Frl<a> PMID:6863894; Frl<b>/Frl<b> PMID:6863894
- Fubp1: Fubp1<tm1.1Dlev>/Fubp1<tm1.1Dlev> PMID:26774856
- Galnt1: Galnt1<tm1.1Jxm>/Galnt1<tm1.1Jxm> PMID:17923703
- Gars1: Gars1<C201R>/Gars1<C201R> PMID:19470612
- Gata1: Gata1<tm2Sho>/Gata1<tm2Sho> PMID:12149188; Gata1<tm2Sho>/Y PMID:12149188
- Gata6: Gata6<tm1Hadj>/Gata6<+> PMID:26498761
- Gcgr: Gcgr<tm1Mjch>/Gcgr<tm1Mjch> PMID:12552113
- Gdf1: Gdf1<tm1.1Dmus>/Gdf1<tm1.1Dmus> PMID:18615710
- Gdf3: Gdf3<tm1Zuk>/Gdf3<tm1Zuk> PMID:19008465
- Ggnbp2: Ggnbp2<tm1Bbs>/Ggnbp2<tm1Bbs> PMID:28592902; Ggnbp2<Gt(IST12476F10)Tigm>/Ggnbp2<Gt(IST12476F10)Tigm> PMID:28823874
- Gja1: Gja1<tm7(Gja2)Kwi>/Gja1<tm7(Gja2)Kwi> PMID:17408477
- Gli3: Gli3<Xt-J>/Gli3<Xt-J> PMID:8387379; Gli3<Xt>/Gli3<Xt> PMID:6049666
- Gnas: Gnas<Oedsml>/Gnas<+> PMID:11001929
- Gnptab: Gnptab<nym>/Gnptab<nym> PMID:25107912
- Golga2: Golga2<tm1(KOMP)Vlcg>/Golga2<tm1(KOMP)Vlcg> PMID:29128360
- Gopc: Gopc<tm1a(EUCOMM)Wtsi>/Gopc<tm1a(EUCOMM)Wtsi> PMID:25614626
- Gpd2: Gpd2<tm1Lbr>/Gpd2<tm1Lbr> PMID:12093799
- Gt(ROSA)26Sor: Gt(ROSA)26Sor<tm2.1(CAG-PSTPIP1*)Dtg>/Gt(ROSA)26Sor<+> PMID:23293022
- Gtf2i: Gtf2i<tm1Vcam>/Gtf2i<tm1Vcam> PMID:20403157
- Hat1: Hat1<tm1.1Mrpa>/Hat1<tm1.1Mrpa> PMID:23754951
- Hba: Rhbdf1/Hba<tm1(RHBDF1/HBA)Ajhs>/Rhbdf1/Hba<tm1(RHBDF1/HBA)Ajhs> PMID:17218265
- Hba-x: Hba-x<tm1Led>/Hba-x<tm1Led> PMID:9242562
- Hdac1: Hdac1<tm1Sei>/Hdac1<+> PMID:12032080
- Hdac2: Hdac2<Gt(W035F03)Joe>/Hdac2<Gt(W035F03)Joe> PMID:17322895; Hdac2<tm1.2Rdp>/Hdac2<tm1.2Rdp> PMID:19424149
- Hic2 (hypermethylated in cancer 2): Hic2<Gt(RRN127)Byg>/Hic2<+> PMID:24748541
- Hif1a: Hif1a<tm1.1Mcs>/Hif1a<+> PMID:16510872
- Hikeshi: Hikeshi<1R>/Hikeshi<1R> PMID:16157679
- Hmox1: Hmox1<tm1Poss>/Hmox1<tm1Poss> PMID:31571584
- Hnf1a: Hnf1a<tm1Mya>/Hnf1a<tm1Mya> PMID:8598044; Hnf1a<tm1.1Ylee>/Hnf1a<tm1.1Ylee> PMID:9566924; Hnf1a<tm2Mya>/Hnf1a<tm2Mya> PMID:8598044
- Hnrnpa1: Hnrnpa1<tm1.1Cyf>/Hnrnpa1<tm1.1Cyf> PMID:28077597
- Hnrnph2: Hnrnph2<em1Jpat>/Y PMID:37463454
- Hoxb4: Hoxb4<tm1Bay>/Hoxb4<tm1Bay> PMID:8097432
- Hs6st1: Hs6st1<tm1.1Wvc>/Hs6st1<tm1.1Wvc> PMID:18196599
- Hsf1: Hsf1<tm1Ijb>/Hsf1<tm1Ijb> PMID:10545106
- Hsf2: Hsf2<tm1Miv>/Hsf2<tm1Miv> PMID:12748967
- Hsf2bp: Hsf2bp<em1Roka>/Hsf2bp<em1Roka> PMID:31242413
- Htt: Htt<tm5Detl>/Htt<+> PMID:28927719
- Ifitm5: Ifitm5<tm1Nha>/Ifitm5<tm1Nha> PMID:20838829
- Ift56: Ift56<hop>/Ift56<hop> PMID:25340710
- Igf1: Igf1<tm1.1Dlr>/Igf1<tm1.1Dlr> PMID:10537147
- Itga7: Itga7<tm1Burk>/Itga7<tm1Burk> PMID:16003770
- Itpa: Itpa<tm1Skmi>/Itpa<tm1Skmi> PMID:19498443
- Itpr1: Itpr1<tm1Tno>/Itpr1<tm1Tno> PMID:8538767
- Jam3: Jam3<tm1.2Chav>/Jam3<tm1.2Chav> PMID:21593193
- Jmjd6: Jmjd6<tm1Gbf>/Jmjd6<tm1Gbf> PMID:15345036
- Kcnk5 (potassium channel, subfamily K, member 5): Kcnk5<Gt(pGT1.8TM)1Gray>/Kcnk5<Gt(pGT1.8TM)1Gray> PMID:12707131; Kcnk5<Gt(pGT1.8TM)1Gray>/Kcnk5<Gt(pGT1.8TM)1Gray> PMID:15141089
- Kcnn2 (potassium intermediate/small conductance calcium-activated channel, subfamily N, member 2): Kcnn2<bc-6J>/Kcnn2<bc-6J>
- Kcnq2: Kcnq2<tm1.1Naas>/Kcnq2<tm1.1Naas> PMID:18483067
- Kcnq3: Kcnq3<tm1.1Naas>/Kcnq3<tm1.1Naas> PMID:18483067
- Kcnq5: Kcnq5<tm1.1Tjj>/Kcnq5<tm1.1Tjj> PMID:20534576
- Kdm4c: Kdm4c<tm1d(KOMP)Wtsi>/Kdm4c<tm1d(KOMP)Wtsi> PMID:24396064
- Kdm6a: Kdm6a<tm1.2Afst>/Y PMID:23365460
- Kif1a: Kif1a<lgdg>/Kif1a<lgdg>
- Kit: Kit<W-34J>/Kit<W-34J> PMID:7274658; Kit<W-35J>/Kit<W-35J> PMID:7274658; Kit<W-36J>/Kit<W-36J> PMID:7274658; 14 more
- Kitl: Kitl<Sl-22R>/Kitl<Sl-22R> PMID:12242245; Kitl<Sl-31R>/Kitl<Sl-31R> PMID:12242245; Kitl<Sl-28R>/Kitl<Sl-28R> PMID:12242245; 3 more
- Kmt5b: Kmt5b<tm1.1Jnw>/Kmt5b<tm1.1Jnw> PMID:18676810
- Kpna2: Kpna2<em1Alfon>/Kpna2<em1Alfon> PMID:37456838
- Kpna6: Kpna6<Gt(AJ0609)Wtsi>/Kpna6<Gt(AJ0609)Wtsi> PMID:34473250; Kpna6<tm1Bdr>/Kpna6<tm1Bdr> PMID:34473250
- Krt90: Krt90<whnl>/Krt90<whnl>
- l11Jus50: l11Jus50/l11Jus50 PMID:16466971
- l15R9: l15R9<1R>/l15R9<1R>
- L1cam (L1 cell adhesion molecule): L1cam<tm1.1Vlem>/L1cam<tm1.1Vlem> PMID:15067019; L1cam<tm1Sor>/Y PMID:9427628
- Lats1: Lats1<tm1Noj>/Lats1<tm1Noj> PMID:23230145
- Lbr: Lbr<ic-J>/Lbr<ic-J> PMID:12490533; Lbr<Gt(XE569)Byg>/Lbr<Gt(XE569)Byg> PMID:18621876
- Lfng: Lfng<tm1.2Egan>/Lfng<tm1.2Egan> PMID:19897741
- Lgr4: Lgr4<tm1.1(cre/ERT2)Npa>/Lgr4<tm1.1(cre/ERT2)Npa> PMID:24680895
- Li: Li/Li<+> PMID:9467016
- Lifr: Lifr<tm1Imx>/Lifr<tm1Imx> PMID:28334964
- Lig4 (ligase IV, DNA, ATP-dependent): Lig4<tiny>/Lig4<tiny> PMID:17554302
- Lmtk2 (lemur tyrosine kinase 2): Lmtk2<tm1Tya>/Lmtk2<tm1Tya> PMID:17158803
- Lpar4: Lpar4<tm1Sati>/Y PMID:20713964; Lpar4<tm1Sati>/Lpar4<tm1Sati> PMID:20713964
- Lrp6: Lrp6<Cd>/Lrp6<Cd>
- Lrrc8a: Lrrc8a<tm1.1Geha>/Lrrc8a<tm1.1Geha> PMID:24752297
- Luzp1: Luzp1<tm1Acch>/Luzp1<tm1Acch> PMID:18801334
- Lztr1 (leucine-zipper-like transcriptional regulator, 1): Lztr1<em2Tumg>/Lztr1<+> PMID:39352760
- Mafg: Mafg<tm1Jeng>/Mafg<tm1Jeng> PMID:9679061
- Magel2: Magel2<tm1Stw>/Magel2<tm1Stw> PMID:27436578
- Map3k8: Map3k8<M1Btlr>/Map3k8<+>; Map3k8<M1Btlr>/Map3k8<M1Btlr>
- Mbtps1: Mbtps1<Gt(PST115)Byg>/Mbtps1<+> PMID:19202076
- Mcm3: Mcm3<tm1.1Geno>/Mcm3<tm1.1Geno> PMID:26456157
- Mcoln3: Mcoln3<Va>/Mcoln3<Va>; Mcoln3<Va-J>/Mcoln3<Va-J> PMID:12209292
- Mdm2: Mdm2<tm1Bay>/Mdm2<tm1Mep> PMID:12509446
- Meg3: Meg3<tm1Kono>/Meg3<+> PMID:19264764
- Mep1b: Mep1b<tm1Bond>/Mep1b<tm1Bond> PMID:12556482
- Mex3a: Mex3a<tm1.1(KOMP)Vlcg>/Mex3a<tm1.1(KOMP)Vlcg> PMID:32052574
- Mfsd12: Mfsd12<gr>/Mfsd12<gr>
- Mgat2: Mgat2<tm1.1Jxm>/Mgat2<tm1.1Jxm> PMID:11805078
- Mgrn1: Mgrn1<md-nc>/Mgrn1<md-nc> PMID:17075880; Mgrn1<md-2J>/Mgrn1<md-2J> PMID:17075880
- Mirc5: Mirc5<tm1Jae>/Mirc5<tm1Jae> PMID:21844366
- Mkks (McKusick-Kaufman syndrome): Mkks<tm1Vcs>/Mkks<tm1Vcs> PMID:15772095
- ml: ml/ml
- Mmp14 (matrix metallopeptidase 14 (membrane-inserted)): Mmp14<m1Btlr>/Mmp14<m1Btlr>
- Morc2a: Morc2a<em1Snupy>/Morc2a<+> PMID:34695197
- Mplkip: Mplkip<em2Nimo>/Mplkip<em2Nimo> PMID:37369199
- Mrs2: Mrs2<em1Muma>/Mrs2<em1Muma> PMID:33035451
- Mrtfa: Mrtfa<tm1Swm>/Mrtfa<tm1Swm> PMID:16847333
- Msi2: Msi2<Gt(E035H03)Wrst>/Msi2<Gt(E035H03)Wrst> PMID:21613258
- Mtmr2: Mtmr2<tm1.1Abol>/Mtmr2<tm1.1Abol> PMID:15557122
- Muth1: Muth1/Muth1<+>
- Myh10: Myh10<tm2Rsad>/Myh10<tm2Rsad> PMID:9356462
- Myh3: Myh3<tm1.2Sajm>/Myh3<tm1.2Sajm> PMID:32094117
- Myo1e: Myo1e<Gt(ROSA)74Sor>/Myo1e<Gt(ROSA)74Sor> PMID:17143286
- Nap1l1 (nucleosome assembly protein 1-like 1): Nap1l1<em1Jwji>/Nap1l1<em1Jwji> PMID:29490266
- Ncoa6: Ncoa6<tm1Hhs>/Ncoa6<+> PMID:15143190
- Nell1: Nell1<l7R6-1R>/Nell1<l7R6-4R>; Nell1<l7R6-1R>/Nell1<l7R6-5R>; Nell1<l7R6-1R>/Nell1<l7R6-7R>; 2 more
- Nfatc3: Nfatc3<tm1Glm>/Nfatc3<tm1Glm> PMID:9768749; Nfatc3<tm1.1Grc>/Nfatc3<tm1.1Grc> PMID:17579027
- Nfkbiz: Nfkbiz<tm1Mamo>/Nfkbiz<tm1Mamo> PMID:15491998; Nfkbiz<tm1Aki>/Nfkbiz<tm1Aki> PMID:18441309
- Nherf1: Nherf1<tm1Ssl>/Nherf1<tm1Ssl> PMID:12169661
- Nin: Nin<tm1d(EUCOMM)Hmgu>/Nin<tm1d(EUCOMM)Hmgu> PMID:30923192
- Nmt1: Nmt1<Gt(XE400)Byg>/Nmt1<+> PMID:15888483
- Nodal: Nodal<tm2Rob>/Nodal<tm2Rob> PMID:12091315; Nodal<tm4Rob>/Nodal<tm4Rob> PMID:12842913
- Notch2 (notch 2): Notch2<tm1Grid>/Notch2<tm1Grid> PMID:11171333
- Npc1: Npc1<tm1Tacf>/Npc1<tm1Tacf> PMID:28167839; Npc1<tm2Tacf>/Npc1<tm2Tacf> PMID:28167839; Npc1<tm1Tacf>/Npc1<tm2Tacf> PMID:28167839
- Nr4a3: Nr4a3<tm1Wnt>/Nr4a3<+> PMID:13129926
- Nr5a2 (nuclear receptor subfamily 5, group A, member 2): Nr5a2<tm1Lex>/Nr5a2<+> PMID:15831456
- Nrp2: Nrp2<tm1.2Mom>/Nrp2<tm1.2Mom> PMID:12019322
- Nudcd3 (NudC domain containing 3): Nudcd3<em1(IMPC)Wtsi>/Nudcd3<em1(IMPC)Wtsi> PMID:38787962
- Nup35: Nup35<m1Apb>/Nup35<m1Apb> PMID:27427419
- Orai1 (ORAI calcium release-activated calcium modulator 1): Orai1<tm1Rao>/Orai1<tm1Rao> PMID:18591248
- Parp1: Parp1<tm1Jmdm>/Parp1<tm1Jmdm> PMID:9207086
- Patz1: Patz1<tm1.1Welm>/Patz1<tm1.1Welm> PMID:20383150
- Pax3: Pax3<Sp-4H>/Pax3<+>
- Pax6: Pax6<Sey-Dey>/Pax6<+>
- Pcgf6: Pcgf6<tm1.2Hko>/Pcgf6<tm1.2Hko> PMID:28304275
- Pcsk1: Pcsk1<tm1Dfs>/Pcsk1<tm1Dfs> PMID:12145326
- Pdlim3: Pdlim3<tm1Krc>/Pdlim3<tm1Krc> PMID:11329061
- Pdpk1: Pdpk1<tm1Mlw>/Pdpk1<tm1Mlw> PMID:12110585; Pdpk1<tm1Mlw>/Pdpk1<tm1.2Mlw> PMID:12110585; Pdpk1<tm2Ejm>/Pdpk1<+> PMID:15116068
- Pds5a: Pds5a<tm1.1Alos>/Pds5a<tm1.1Alos> PMID:24141881
- Pds5b (PDS5 cohesin associated factor B): Pds5b<tm1.2Alos>/Pds5b<tm1.2Alos> PMID:24141881
- Pepd: Pepd<dal>/Pepd<dal> PMID:21472842
- Pfn1: Pfn1<tm1Wit>/Pfn1<+> PMID:11274401
- Pgam5: Pgam5<tm1d(EUCOMM)Wtsi>/Pgam5<tm1d(EUCOMM)Wtsi> PMID:26582950
- Pgap1: Pgap1<oto>/Pgap1<oto> PMID:19593386
- Phb1: Phb1<tm1Bwo>/Phb1<tm1Bwo> PMID:21209023
- Phb2: Phb2<tm1Katz>/Phb2<+> PMID:15713652
- Pierce1: Pierce1<tm2b(EUCOMM)Wtsi>/Pierce1<tm2b(EUCOMM)Wtsi> PMID:34715025
- Pinx1: Pinx1<tm1.1Kplu>/Pinx1<+> PMID:21436583
- Pkd1: Pkd1<tm3.1Jzh>/Pkd1<tm3.1Jzh> PMID:18385665
- Pkhd1: Pkhd1<tm1Gwu>/Pkhd1<tm1Gwu> PMID:18235088
- Plagl1: Plagl1<Gt(OST181461)Lex>/Plagl1<Gt(OST181461)Lex> PMID:20167925
- Plod3 (procollagen-lysine, 2-oxoglutarate 5-dioxygenase 3): Plod3<ugli>/Plod3<ugli> PMID:29208648
- Plxnd1: Plxnd1<em1Zho>/Plxnd1<em1Zho> PMID:34791216
- Pmm2: Pmm2<tm1.1Jins>/Pmm2<tm1.1Jins> PMID:27053713; Pmm2<tm1.1Jins>/Pmm2<tm2.1Jins> PMID:27053713
- Pnp: Pnp<g>/Pnp<g> PMID:1781356
- Pnpla8: Pnpla8<tm1Rigr>/Pnpla8<tm1Rigr> PMID:17923475
- Polb: Polb<tm1.1Rsky>/Polb<tm1.1Rsky> PMID:8016642
- Pomc: Pomc<tm2Ute>/Pomc<tm2Ute> PMID:10470087
- Por: Por<tm2Ding>/Por<+> PMID:15328377
- Porcn: Porcn<tm1.2Vdv>/Porcn<+> PMID:22412863
- Ppard: Ppard<tm1Wwah>/Ppard<tm1Wwah> PMID:11514592
- Ppia: Ppia<tm1Lubn>/Ppia<tm1Lubn> PMID:15308100
- Ppm1d: Ppm1d<tm1Lad>/Ppm1d<tm1Lad> PMID:11809801
- Ppp1r14c: Ppp1r14c<tm1Uhl>/Ppp1r14c<tm1Uhl> PMID:19819304
- Prdm16: Prdm16<Gt(OST67423)Lex>/Prdm16<Gt(OST67423)Lex>
- Procr: Procr<tm1Cte>/Procr<tm1Cte> PMID:15956290
- Pros1: Pros1<tm1.2Grl>/Pros1<+> PMID:19729839
- Psap: Psap<tm1Suz>/Psap<tm1Suz> PMID:8776585; Psap<tm1Suz>/Psap<tm1Suz> PMID:12810822
- Psen1: Psen1<tm2Psgh>/Psen1<tm2Psgh> PMID:11804702
- Ptch1: Ptch1<tm1Yy>/Ptch1<tm1Yy> PMID:16936073
- Pten: Pten<tm1Ppp>/Pten<tm2Ppp> PMID:14691534
- Ptgir: Ptgir<tm1Sna>/Ptgir<tm1Sna> PMID:9262402
- Pth1r: Pth1r<tm1Hmk>/Pth1r<tm1Hmk> PMID:8662561
- Qd: Qd/Qd
- Rabl3: Rabl3<xm>/Rabl3<em1Btlr> PMID:32220963
- Rad21: Rad21<tm1.1Kktk>/Rad21<tm1.1Kktk> PMID:20971813; Rad21<tm2.1Kktk>/Rad21<tm2.1Kktk> PMID:20971813
- Rasa3: Rasa3<scat>/Rasa3<scat> PMID:22773809
- Rb1: Rb1<tm1.1Jyjw>/Rb1<tm1.1Jyjw> PMID:12360286; Rb1<tm1Jyjw>/Rb1<tm1Jyjw> PMID:12360286
- Rbm47: Rbm47<Gt(D027B04)Wrst>/Rbm47<Gt(D027B04)Wrst> PMID:24916387
- Rbms1: Rbms1<tm1Hiro>/Rbms1<tm1Hiro> PMID:11737267
- Rec8: Rec8<tm1Mjm>/Rec8<tm1Mjm> PMID:15935783
- Rev1: Rev1<tm1Ndew>/Rev1<tm1Ndew> PMID:16476771
- Rgcc: Rgcc<tm1(KOMP)Wtsi>/Rgcc<tm1(KOMP)Wtsi> PMID:23695833; Rgcc<tm1Hrus>/Rgcc<tm1Hrus> PMID:25770350
- Rgma: Rgma<tm1Arbr>/Rgma<tm1Arbr> PMID:14749425
- Rhbdf1: Rhbdf1/Hba<tm1(RHBDF1/HBA)Ajhs>/Rhbdf1/Hba<tm1(RHBDF1/HBA)Ajhs> PMID:17218265
- Rnf126: Rnf126<tm1.1Bcgen>/Rnf126<tm1.1Bcgen> PMID:36563124
- Rnf130: Rnf130<tm1a(EUCOMM)Wtsi>/Rnf130<tm1a(EUCOMM)Wtsi> PMID:36876496
- Rock2: Rock2<tm1Sna>/Rock2<tm1Sna> PMID:12832488
- Rogdi: Rogdi<tm1.2Ics>/Rogdi<tm1.2Ics> PMID:38172607
- Rpl38 (ribosomal protein L38): Rpl38<Rbt>/Rpl38<+> PMID:8995757
- Rpl5: Rpl5<Skax23-Jus>/Rpl5<+> PMID:34464976
- Rtca: Rtca<tm1a(EUCOMM)Hmgu>/Rtca<tm1a(EUCOMM)Hmgu> PMID:25961792
- Rxrb: Rxrb<tm1Ipc>/Rxrb<tm1Ipc> PMID:8557197
- S100a4: S100a4<tm1Amba>/S100a4<tm1Amba> PMID:15116098
- Safb: Safb<tm1So>/Safb<+> PMID:15798188
- Sall4: Sall4<tm1Ryn>/Sall4<+> PMID:16790473
- scrny: scrny/scrny
- Sdccag8: Sdccag8<em1Lji>/Sdccag8<em1Lji> PMID:35503560; Sdccag8<em2Lji>/Sdccag8<em2Lji> PMID:35503560
- Sema3a: Sema3a<tm1Mcf>/Sema3a<tm1Mcf> PMID:8849723
- Setd7: Setd7<tm1Frga>/Setd7<tm1Frga> PMID:18280244
- Sh3rf2: Sh3rf2<tm1Zhxu>/Sh3rf2<tm1Zhxu> PMID:30540932
- Shb: Shb<tm1.1Miwe>/Shb<tm1.1Miwe> PMID:17676633
- Shc1: Shc1<tm3Paw>/Shc1<tm3Paw> PMID:17626887; Shc1<tm6Paw>/Shc1<tm6Paw> PMID:17626887
- Shh: Shh<Dsh>/Shh<Dsh> PMID:8270769; Shh<tm1Amc>/Shh<tm1Amc> PMID:9768360
- Sirt6: Sirt6<tm1Fwa>/Sirt6<tm1Fwa> PMID:28448551
- Skil: Skil<tm1.1Kluo>/Skil<tm1.1Kluo> PMID:19745809
- Skor2: Skor2<Tn(sb-Tyr)1799B.CA7BOve>/Skor2<Tn(sb-Tyr)1799B.CA7BOve>; Skor2<Tn(sb-Tyr)1799B.CA7Ove>/Skor2<Tn(sb-Tyr)1799B.CA7Ove> PMID:21937600; Skor2<Tn(sb-Tyr)1799B.CA3Ove>/Skor2<Tn(sb-Tyr)1799B.CA3Ove> PMID:21937600
- Slc12a8: Slc12a8<em1Imai>/Slc12a8<em1Imai> PMID:31131364
- Slc20a1: Slc20a1<tm1Lbek>/Slc20a1<tm1Lbek> PMID:20161774
- Slc2a8: Slc2a8<tm1.1Thor>/Slc2a8<tm1.1Thor> PMID:16705176
- Slc2a9: Slc2a9<tm1.2Thor>/Slc2a9<tm1.2Thor> PMID:19706426
- Slc31a1: Slc31a1<tm1Jgt>/Slc31a1<+> PMID:11391004
- Smad2: Smad2<tm4(SMADH3)Rob>/Smad2<tm4(SMADH3)Rob> PMID:15630024
- Smchd1: Smchd1<Gt(AD0165)Wtsi>/Smchd1<MommeD1> PMID:18425126
- smsz: smsz/smsz
- Snx27: Snx27<tm1Lslo>/Snx27<tm1Lslo> PMID:21300787
- Son: Son<em1.1Bcgen>/Son<+> PMID:38290089
- Sox10: Sox10<tm2(rtTA)Weg>/Sox10<tm2(rtTA)Weg> PMID:15493017
- Sox2: Sox2<tm2Skn>/Sox2<tm3Skn> PMID:15240551
- Spdef (SAM pointed domain containing ets transcription factor): Spdef<tm1Shiv>/Spdef<tm1Shiv> PMID:20801882
- Spic: Spic<tm1.1Kmm>/Spic<tm1.1Kmm> PMID:19037245; Spic<tm1Kmm>/Spic<tm1Kmm> PMID:19037245
- Spr: Spr<tm1Lex>/Spr<tm1Lex> PMID:18201550
- Spta1 (spectrin alpha, erythrocytic 1): Spta1<sph-ha>/Spta1<sph-ha>
- Sptb: Sptb<ja>/Sptb<ja>
- Srebf2: Srebf2<Gt(YTA054)Byg>/Srebf2<lop13> PMID:21858719
- Stard7 (StAR related lipid transfer domain containing 7): Stard7<tm1a(EUCOMM)Wtsi>/Stard7<tm1a(EUCOMM)Wtsi> PMID:25980009
- Stpy: Stpy/Stpy<+> PMID:9467016
- Stxbp3: Stxbp3<tm1Yt>/Stxbp3<tm1Yt> PMID:15690082
- Stxbp5: Stxbp5<tm1Ytk>/Stxbp5<tm1Ytk> PMID:18936251
- Supt20: Supt20<drey>/Supt20<drey> PMID:16751104
- Surf1: Surf1<tm1Zev>/Surf1<tm1Zev> PMID:12566387
- Syt5: Syt5<tm2.1Sud>/Syt5<tm2.1Sud> PMID:17521570
- Tacc3 (transforming, acidic coiled-coil containing protein 3): Tacc3<tm1Tno>/Tacc3<+> PMID:17359303
- Tardbp: Tardbp<Rgsc2223>/Tardbp<Rgsc2268> PMID:29764981
- Tasp1: Tasp1<tm1.1Jjdh>/Tasp1<tm1.1Jjdh> PMID:16951254
- Tba: Tba/Tba; Tba/Tba<+>
- Tbk1: Tbk1<tm1.1Lex>/Tbk1<tm1.1Lex> PMID:20651301
- Tbx3: Tbx3<tm2.1Moon>/Tbx3<tm2.1Moon> PMID:22203979
- Tead2 (TEA domain family member 2): Tead2<tm1.1Mldp>/Tead2<tm1.1Mldp> PMID:17868131
- Terc: Terc<tm1Rdp>/Terc<tm1Rdp> PMID:10064584
- Tet1: Tet1<Gt(RRG140)Byg>/Tet1<Gt(RRG140)Byg> PMID:23151479
- Tex19.1: Tex19.1<tm1Hjc>/Tex19.1<tm1Hjc> PMID:18802469; Tex19.1<tm1(rtTA2S*M2,lacZ)Jw>/Tex19.1<tm1(rtTA2S*M2,lacZ)Jw> PMID:21103378
- Tfap4: Tfap4<tm1.1Litt>/Tfap4<tm1.1Litt> PMID:21873191
- Tgfb1: Tgfb1<tm1N>/Tgfb1<tm1N> PMID:8421714; Tgfb1<tm1Doe>/Tgfb1<tm1Doe> PMID:11342667; Tgfb1<tm1Jmu>/Tgfb1<tm1Jmu> PMID:17353357; 1 more
- Tgif1: Tgif1<tm1Ychn>/Tgif1<tm1Ychn> PMID:17082251; Tgif1<tm1Ychn>/Tgif1<+> PMID:17082251
- Thbs1: Thbs1<tm1Hyn>/Thbs1<tm1Hyn> PMID:9486968
- Tial1: Tial1<tm1Mst>/Tial1<tm1Mst> PMID:9482885; Tial1<tm1Mst>/Tial1<tm1Mst> PMID:10921895
- Tie1: Tie1<tm1Scba>/Tie1<tm1Scba> PMID:20223757; Tie1<tm1.1Scba>/Tie1<tm1.1Scba> PMID:20223757
- Tmco1 (transmembrane and coiled-coil domains 1): Tmco1<em1Smoc>/Tmco1<em1Smoc> PMID:27212239
- tmgc33: tmgc33/tmgc33
- Tnip1: Tnip1<Gt(E059E05)Wrst>/Tnip1<Gt(E059E05)Wrst> PMID:22011580
- Tnrc18: Tnrc18<em1Ggw>/Tnrc18<em1Ggw> PMID:37938770
- Traf4: Traf4<tm1Mrio>/Traf4<tm1Mrio> PMID:11943846
- Trim66: Trim66<em1Emr>/Trim66<em1Emr> PMID:38719749
- Trp53: Trp53<tm1Tyj>/Trp53<tm2.1Tyj> PMID:15607980; Trp53<tm1Tyj>/Trp53<tm3.1Tyj> PMID:15607980; Trp53<tm1Tyj>/Trp53<tm1Tyj> PMID:15607980; 1 more
- Trp73: Trp73<tm1Mak>/Trp73<tm1Mak> PMID:18805989; Trp73<tm2Mak>/Trp73<tm2Mak> PMID:20194434
- Tshr: Tshr<hyt-3J>/Tshr<hyt-3J>
- Tsix: Tsix<tm1Enl>/? PMID:11262229
- Ttbk2: Ttbk2<tm1Dral>/Ttbk2<tm1a(EUCOMM)Hmgu> PMID:30532139
- Ttn: Ttn<tm1.1Isrd>/Ttn<+> PMID:20855473; Ttn<tm1.1Isrd>/Ttn<tm1.1Isrd> PMID:20855473
- Twist1: Twist1<Pas>/Twist1<Pas> PMID:14724733
- Twsg1: Twsg1<tm1Ecan>/Twsg1<tm1Ecan> PMID:16934545; Twsg1<tm1Emdr>/Twsg1<tm1Emdr> PMID:18789316
- Ube2a (ubiquitin-conjugating enzyme E2A): Ube2a<tm1Agr>/Y PMID:15169909
- Ube2w: Ube2w<tm1d(EUCOMM)Wtsi>/Ube2w<tm1d(EUCOMM)Wtsi> PMID:26601958
- Ubr2 (ubiquitin protein ligase E3 component n-recognin 2): Ubr2<tm1Ytkw>/Ubr2<tm1Ytkw> PMID:14585983
- Ufde: Ufde/Ufde<+>
- Usp22: Usp22<Gt(XP0208)Wtsi>/Usp22<Gt(XP0208)Wtsi> PMID:30718289
- Vcam1: Vcam1<tm1Dmil>/Vcam1<tm1Dmil> PMID:11375415
- Vezf1: Vezf1<tm1Stmn>/Vezf1<+> PMID:15882861
- Vhl: Vhl<tm1Mcs>/Vhl<tm1Mcs> PMID:17992257
- vtab: vtab/vtab
- Wbp11: Wbp11<em1Gcha>/Wbp11<+> PMID:33276377
- Wdfy3: Wdfy3<Tn(pb-Act-RFP)1.1Zhu>/Wdfy3<Tn(pb-Act-RFP)1.1Zhu> PMID:30428088
- Wdtc1: Wdtc1<Gt(RRF015)Byg>/Wdtc1<Gt(RRF015)Byg> PMID:17767906
- Wfs1: Wfs1<tm1Koks>/Wfs1<tm1Koks> PMID:19041897
- Wnt7a: Wnt7a<px-2J>/Wnt7a<px-2J>
- Wt1: Wt1<tm1Jae>/Wt1<tm1Jae> PMID:10469569
- Wwtr1: Wwtr1<tm1Benj>/Wwtr1<tm1Benj> PMID:17636028; Wwtr1<tm1Benj>/Wwtr1<tm1Benj>
- Xist: Xist<tm5Sado>/Xist<+> PMID:19036803
- Xpnpep1 (X-prolyl aminopeptidase (aminopeptidase P) 1, soluble): Xpnpep1<Gt(S22-1B1)Sor>/Xpnpep1<Gt(S22-1B1)Sor> PMID:23131567
- Xrcc5: Xrcc5<tm1Dbr>/Xrcc5<tm1Dbr> PMID:12531011
- Xtol: Xtol/Xtol<+>
- Yy1: Yy1<tm2Yshi>/Yy1<tm2Yshi> PMID:16611997
- Zdhhc16: Zdhhc16<tm1Goff>/Zdhhc16<tm1Goff> PMID:26644582
- Zdhhc5: Zdhhc5<Gt(RRD153)Byg>/Zdhhc5<Gt(RRD153)Byg> PMID:20178993
- Zfp30: Zfp30<em1Snpk>/Zfp30<em1Snpk> PMID:32860515
- Zfp36l3: Zfp36l3<tm1Pjb>/Zfp36l3<tm1Pjb> PMID:26952984
- Zfp42: Zfp42<Gt(XB238)Byg>/Zfp42<Gt(XB238)Byg> PMID:21233130; Zfp42<Gt(XB238)Byg>/Zfp42<+> PMID:21233130
- Zfp871 (zinc finger protein 871): Zfp871<tm1a(EUCOMM)Wtsi>/Zfp871<tm1a(EUCOMM)Wtsi> PMID:34257081
- Zfpm2: Zfpm2<lil>/Zfpm2<tm1Sho> PMID:16103912
- Zic3: Zic3<Bn>/Zic3<Bn> PMID:10861288; Zic3<tm1Bca>/Zic3<tm1Bca> PMID:11959836; Zic3<tm1Bca>/Y PMID:11959836

Phenotype: prenatal lethality, incomplete penetrance
the appearance of lower than Mendelian ratios of organisms of a given genotype due to death of some, but not all of the organisms between fertilization and birth (Mus: approximately E18.5)
Identifier: MP:0011101
Synonyms: partial prenatal lethality
Parent terms: is a prenatal lethality; is a preweaning lethality, incomplete penetrance
Child terms with annotated genes: prenatal lethality prior to heart atrial septation, incomplete penetrance (414)
